Organism: Mus musculus
Source: Alliance of Genome Resources curated wild-type expression
Aspect: anatomical structure

Genes expressed here (20):
- Arx (aristaless related homeobox): (TS16, RNA in situ) PMID:9256348
- Dmd (dystrophin, muscular dystrophy): (TS15, knock-in reporter) PMID:9626497
- Efnb3 (ephrin B3): (TS13, RNA in situ) PMID:9484836; (TS15, RNA in situ) PMID:9484836
- Ephb2 (Eph receptor B2): (TS15, immunohistochemistry) PMID:8134103
- Foxa1 (forkhead box A1): (TS15, RNA in situ) PMID:8306889
- Foxa2 (forkhead box A2): (TS15, immunohistochemistry) PMID:31634536
- Kitl (kit ligand): (TS15, RNA in situ) PMID:1714375
- Lefty1 (left right determination factor 1): (TS12, RNA in situ) PMID:11311163; (TS12, RNA in situ) PMID:10677256
- Lefty2 (left-right determination factor 2): (TS12, RNA in situ) PMID:10677256
- Mtss2 (MTSS I-BAR domain containing 2): (TS16, RNA in situ) PMID:18413296
- Nkx6-2 (NK6 homeobox 2): (TS15, RNA in situ) PMID:20549744
- Pcp4 (Purkinje cell protein 4): (TS15, RNA in situ) PMID:12609609
- Pdgfc (platelet-derived growth factor, C polypeptide): (TS15, knock-in reporter) PMID:35876806
- Rdh10 (retinol dehydrogenase 10 (all-trans)): (TS15, RNA in situ) PMID:17849458; (TS12, RNA in situ) PMID:17849458
- Rdh5 (retinol dehydrogenase 5): (TS16, RNA in situ) PMID:9539749
- Shh (sonic hedgehog signaling molecule): (TS15, immunohistochemistry) PMID:31634536; (TS15, immunohistochemistry) PMID:18801334; 1 more
- Slit3 (slit guidance ligand 3): (TS15, RNA in situ) PMID:10349621
- Sox1 (SRY (sex determining region Y)-box 1): (TS14, RNA in situ) PMID:10446282
- Sulf1 (sulfatase 1): (TS15, RNA in situ) PMID:17593974
- Tgfb2 (transforming growth factor, beta 2): (TS12, RNA in situ) PMID:7687212

Structure: future hindbrain floor plate
Identifier: EMAPA:16154
Parent terms: is a floor plate; part of future hindbrain
